Organism: Mus musculus
Source: MSigDB 2026.2.Mm, GO biological process

Members (140):
- Ace (angiotensin I converting enzyme)
- Agrn (agrin)
- Ahi1 (Abelson helper integration site 1)
- Ahr (aryl-hydrocarbon receptor)
- Akt1 (Akt serine/threonine kinase 1)
- Akt2 (Akt serine/threonine kinase 2)
- Ank3 (ankyrin 3, epithelial)
- Appl2 (adaptor protein, phosphotyrosine interaction, PH domain and leucine zipper containing 2)
- Arl6ip5 (ADP-ribosylation factor-like 6 interacting protein 5)
- Arln (allregulin)
- Atp1a2 (ATPase, Na+/K+ transporting, alpha 2 polypeptide)
- Atp7a (ATPase, copper transporting, alpha polypeptide)
- Bcl2 (B cell leukemia/lymphoma 2)
- Bin1 (bridging integrator 1)
- Cab39 (calcium binding protein 39)
- Cabp1 (calcium binding protein 1)
- Cacna1f (calcium channel, voltage-dependent, alpha 1F subunit)
- Cacnb3 (calcium channel, voltage-dependent, beta 3 subunit)
- Calca (calcitonin/calcitonin-related polypeptide, alpha)
- Calm1 (calmodulin 1)
- Calm2 (calmodulin 2)
- Calm3 (calmodulin 3)
- Camk2d (calcium/calmodulin-dependent protein kinase II, delta)
- Cartpt (CART prepropeptide)
- Cav1 (caveolin 1, caveolae protein)
- Cav3 (caveolin 3)
- Cbarp (calcium channel, voltage-dependent, beta subunit associated regulatory protein)
- Cers1 (ceramide synthase 1)
- Cldn3 (claudin 3)
- Commd1 (COMM domain containing 1)
- Crbn (cereblon)
- Ctnnd1 (catenin delta 1)
- Cttnbp2nl (CTTNBP2 N-terminal like)
- Drd3 (dopamine receptor D3)
- Dysf (dysferlin)
- Enpp1 (ectonucleotide pyrophosphatase/phosphodiesterase 1)
- Epo (erythropoietin)
- Erln (endoregulin)
- Esr1 (estrogen receptor 1 (alpha))
- Fabp5 (fatty acid binding protein 5, epidermal)
- Fbxo11 (F-box protein 11)
- Fcrl5 (Fc receptor-like 5)
- Fgf12 (fibroblast growth factor 12)
- Fkbp1b (FK506 binding protein 1b)
- Fmr1 (fragile X messenger ribonucleoprotein 1)
- Fxyd2 (FXYD domain-containing ion transport regulator 2)
- Gopc (golgi associated PDZ and coiled-coil motif containing)
- Gpr35 (G protein-coupled receptor 35)
- Grb10 (growth factor receptor bound protein 10)
- Grk2 (G protein-coupled receptor kinase 2)
- Grk6 (G protein-coupled receptor kinase 6)
- Gsk3a (glycogen synthase kinase 3 alpha)
- Gsto1 (glutathione S-transferase omega 1)
- Hamp (hepcidin antimicrobial peptide)
- Hamp2 (hepcidin antimicrobial peptide 2)
- Hk1 (hexokinase 1)
- Il1b (interleukin 1 beta)
- Inpp5k (inositol polyphosphate 5-phosphatase K)
- Irs2 (insulin receptor substrate 2)
- Iscu (iron-sulfur cluster assembly enzyme)
- Kcnab1 (potassium voltage-gated channel, shaker-related subfamily, beta member 1)
- Kcne1 (potassium voltage-gated channel, Isk-related subfamily, member 1)
- Kcne2 (potassium voltage-gated channel, Isk-related subfamily, gene 2)
- Kcne3 (potassium voltage-gated channel, Isk-related subfamily, gene 3)
- Kcne5 (potassium voltage-gated channel subfamily E regulatory subunit 5)
- Kcnh2 (potassium voltage-gated channel, subfamily H (eag-related), member 2)
- Kcnq1 (potassium voltage-gated channel, subfamily Q, member 1)
- Kcnrg (potassium channel regulator)
- Kel (Kell metallo-endopeptidase)
- Lep (leptin)
- Lmbrd1 (LMBR1 domain containing 1)
- Map3k7 (mitogen-activated protein kinase kinase kinase 7)
- Mcub (mitochondrial calcium uniporter dominant negative beta subunit)
- Mmp9 (matrix metallopeptidase 9)
- Mrln (myoregulin)
- Mtnr1b (melatonin receptor 1B)
- Mtor (mechanistic target of rapamycin kinase)
- Myc (Myc proto-oncogene, bHLH transcription factor)
- Nedd4 (neural precursor cell expressed, developmentally down-regulated 4)
- Nedd4l (neural precursor cell expressed, developmentally down-regulated gene 4-like)
- Nos1 (nitric oxide synthase 1, neuronal)
- Ntsr1 (neurotensin receptor 1)
- Oaz1 (ornithine decarboxylase antizyme 1)
- Oaz2 (ornithine decarboxylase antizyme 2)
- Oaz3 (ornithine decarboxylase antizyme 3)
- Oprl1 (opioid receptor-like 1)
- Osr1 (odd-skipped related transcription factor 1)
- Ostn (osteocrin)
- Park7 (Parkinson disease (autosomal recessive, early onset) 7)
- Pcsk9 (proprotein convertase subtilisin/kexin type 9)
- Pea15a (proliferation and apoptosis adaptor protein 15A)
- Pid1 (phosphotyrosine interaction domain containing 1)
- Pik3c2a (phosphatidylinositol-4-phosphate 3-kinase catalytic subunit type 2 alpha)
- Pkd2 (polycystin 2, transient receptor potential cation channel)
- Pln (phospholamban)
- Ppp3ca (protein phosphatase 3, catalytic subunit, alpha isoform)
- Ppp3cb (protein phosphatase 3, catalytic subunit, beta isoform)
- Ppp3cc (protein phosphatase 3, catalytic subunit, gamma isoform)
- Ppp3r1 (protein phosphatase 3, regulatory subunit B, alpha isoform (calcineurin B, type I))
- Ppp3r2 (protein phosphatase 3, regulatory subunit B, alpha isoform (calcineurin B, type II))
- Prkca (protein kinase C, alpha)
- Prkcb (protein kinase C, beta)
- Prkce (protein kinase C, epsilon)
- Pten (phosphatase and tensin homolog)
- Ptger3 (prostaglandin E receptor 3 (subtype EP3))
- Ptprm (protein tyrosine phosphatase receptor type M)
- Rem1 (rad and gem related GTP binding protein 1)
- Rgs2 (regulator of G-protein signaling 2)
- Rgs4 (regulator of G-protein signaling 4)
- Rgs9 (regulator of G-protein signaling 9)
- Rhoq (ras homolog family member Q)
- Sestd1 (SEC14 and spectrin domains 1)
- Sh2b2 (SH2B adaptor protein 2)
- Sirt6 (sirtuin 6)
- Slc26a5 (solute carrier family 26, member 5)
- Slc30a1 (solute carrier family 30 (zinc transporter), member 1)
- Slc43a1 (solute carrier family 43, member 1)
- Slc43a2 (solute carrier family 43, member 2)
- Sln (sarcolipin)
- Snx27 (sorting nexin family member 27)
- Stk39 (serine/threonine kinase 39)
- Stxbp3 (syntaxin binding protein 3)
- Tgfb1 (transforming growth factor, beta 1)
- Tgfb2 (transforming growth factor, beta 2)
- Thbs1 (thrombospondin 1)
- Tlr9 (toll-like receptor 9)
- Tmbim6 (transmembrane BAX inhibitor motif containing 6)
- Tnf (tumor necrosis factor)
- Trdn (triadin)
- Trpv1 (transient receptor potential cation channel, subfamily V, member 1)
- Ubqln1 (ubiquilin 1)
- Ubr3 (ubiquitin protein ligase E3 component n-recognin 3)
- Ucp2 (uncoupling protein 2 (mitochondrial, proton carrier))
- Upk3b (uroplakin 3B)
- Vdac1 (voltage-dependent anion channel 1)
- Vdr (vitamin D (1,25-dihydroxyvitamin D3) receptor)
- Wwp2 (WW domain containing E3 ubiquitin protein ligase 2)
- Ywhae (tyrosine 3-monooxygenase/tryptophan 5-monooxygenase activation protein, epsilon polypeptide)
- Ywhaq (tyrosine 3-monooxygenase/tryptophan 5-monooxygenase activation protein theta)
- Zfas1 (zinc finger, NFX1-type containing 1, antisense RNA 1)

Gene list: GOBP_NEGATIVE_REGULATION_OF_TRANSMEMBRANE_TRANSPORT
negative regulation of transmembrane transport
Exact source: GO:0034763
